Relations of Homo sapiens FGF20 in curated interaction databases, through Pathway Commons

FGF20 interacts with FGF9 (IntAct/BioGRID) [PMID 28514442, 33961781]; PTX3 (BioGRID) [PMID 25912421].